adenine metabolic process
Candida dubliniensis CD36, Gene Ontology annotations

The chemical reactions and pathways involving adenine, 6-aminopurine, one of the five main bases found in nucleic acids and a component of numerous important derivatives of its corresponding ribonucleoside, adenosine.

Identifier: GO:0046083
Synonyms: adenine metabolism
Parent terms: is a purine nucleobase metabolic process
Child terms with annotated genes: adenine biosynthetic process (2)
Aspect: biological process
Evidence codes: IEA electronic annotation

Genes annotated directly (1):
- ADE4 (amidophosphoribosyltransferase): acts upstream of or within, IEA

Further genes annotated to more specific terms (2):
MET6, ADE1
